# PMC10148153-mmc1.xlsx-BT474 Trap Vs Wt UP BioRep 4-Unnamed 22

Organism: Homo sapiens
Source: Enrichr library Rummagene signatures
Set type: gene sets mined from supplementary tables of open-access papers
Resource: https://rummagene.com/

Labelled up (285):
PKP1, HSD17B8, SHC1, ANAPC7, CCDC9, PIGU, FCF1, PRKCD, SPNS1, TLN2, RPS27, SRSF4, PPAT, CBX1, GRB10, PHLDA3, MED16, SLC12A7, CLN6, TPD52L1, CASP8, IQSEC1, VAV2, KRT2, THTPA,
PPP4C, EP300, TRIM24, SAC3D1, STIM1, IFT122, DNAJA4, EMC8, LAP3, FBXO22, SKA3, CTBP1, WDR70, RELL1, FOXA1, MYADM, PRPF40A, CASC3, OXA1L, EBNA1BP2, JAK1, RNASEL, ARMC10, ANK3, TDRD3,
ABCC3, MPZL1, JPH1, ARHGEF12, CTNND1, CDK2AP2, TMEM11, PCIF1, TMEM109, RASA2, USP54, S100A9, GAB1, COPRS, PLEC, PLCB3, MLF2, SMS, RAB11A, MRPS35, ITPRID2, RPS6KB2, WWP2, MARK2, NAT14,
BZW1, PIK3R2, RPS25, DSC2, GMEB2, ASF1A, YIPF5, RANBP3, ABCC1, TFB1M, TMEM87B, MSTO1, VDAC2, GLO1, KRT85, HOOK1, DNM1L, SLC38A2, KDELR2, ELAC2, NCK2, PSMD10, SMAD2, EIF3L, WWC1,
RBM12B, HK2, DLST, ATIC, FANCD2, CA5B, RBM4B, FH, MIF, GPSM1, SLC25A46, SCRIB, NCAPD3, RFC3, KIF1A, NAA30, SRPK2, RPF1, TTK, THEM6, MIDEAS, TACC2, KIF21A, SLC50A1, ATXN7L3B,
RALGAPB, PRPF4, CLK3, UBR2, RRP8, RPRD1A, OTUD4, SLC9A1, TNRC18, SNX13, ZNF768, CDK5RAP3, CYB5R3, HSPA14, MAP4K3, TRAPPC5, SLC3A2, CAMK2D, ASAP2, PHKG2, TUBB4A, BRD4, CDS1, KRT6A, RALA,
CHMP1A, ZNF266, NUDT16, CLCN2, NDFIP1, DDX50, TMEM165, CPPED1, KRT84, TMOD1, MRPL47, LLGL1, ACBD3, NRK, HAGH, EML4, ZNF420, BCAS1, SYNJ2, ARHGAP27, NAGK, SAMD1, ITGB1, SNX6, CTNNA2,
KRT1, COBLL1, CCDC85C, GAB2, FAH, SHARPIN, KRT72, ARHGEF5, UGCG, RHOG, COMMD2, NMT1, ARFIP1, STK25, SAMM50, PKM, ZNF429, RRM1, HECTD1, PTEN, JUP, ARHGAP39, KRT10, ARID1A, PGM2L1,
SUMO2, CPNE3, CNNM4, KPRP, FLAD1, DNMBP, POLD2, PRPF38B, EPB41L4B, FOCAD, PUS7, PTPN3, ZNF566, CSNK2A2, PUF60, SLC43A2, ZNF561, ARHGAP8, GAB4, EPHA1, SIRT5, RPL30, RBM5, IDH3A, ERBB2,
BCAS3, NCAPG2, AHCY, DOCK6, STRN3, RAPGEF1, SACK1B, MGST1, TAOK2, MLLT1, MGST3, SYK, KRT77, ARHGAP12, CGNL1, CAPZB, RAB9A, EED, SHB, CCNT2, TTF1, EIF4A2, ARF4, PTPN13, FAM120C,
BOP1, NOL6, SLC25A16, PUS1, MLPH, MRPS25, HSDL1, TMSB10, MRPL53, ESF1, DDOST, PRKACB, KLRG2, IRF2BP2, KRT80, KRT35, DVL3, MLST8, DAD1, PEX16, NOXA1, FKBP15, TRIOBP, KRT6B, ZNF562,
ICA1, KRT6C, FMN1, TMPO, OAS2, SLC12A2, MAT1A, HS1BP3, CDK5, GRB2

Study: PMC10148153
